Disease: nonprogressive cerebellar ataxia with mental retardation
Species: Mus musculus
Database: Alliance of Genome Resources disease annotations
Description: An autosomal dominant cerebellar ataxia that is characterized by early onset of nonprogressive cerebellar ataxia, developmental delay, intellectual impairment and cerebellar atrophy, and has material basis in autosomal dominant inheritance of mutation in the CAMTA1 gene.
Identifier: DOID:0050998
Synonyms: CAMTA1-related condition; CAMTA1-RELATED DISORDERS; CANPMR; CECBA; CEREBELLAR DYSFUNCTION WITH VARIABLE COGNITIVE AND BEHAVIORAL ABNORMALITIES; NONPROGRESSIVE CEREBELLAR ATAXIA WITH INTELLECTUAL DISABILITY
Parent terms: is a intellectual disability; is a autosomal dominant cerebellar ataxia
Evidence codes: IEA electronic annotation

Associated genes (1):
- Camta1 (calmodulin binding transcription activator 1): implicated via orthology, IEA based on CAMTA1 (Hsa)
